GO term: cellular response to thyrotropin-releasing hormone
Species: Homo sapiens
Database: Gene Ontology annotations
Description: Any process that results in a change in state or activity of a cell (in terms of movement, secretion, enzyme production, gene expression, etc.) as a result of a thyrotropin-releasing hormone (TRH) stimulus. TRH increases the secretion of thyroid-stimulating hormone by the anterior pituitary.
Identifier: GO:1905229
Synonyms: cellular response to protirelin
Parent terms: is a cellular response to peptide hormone stimulus; is a response to thyrotropin-releasing hormone
Aspect: biological process
Evidence codes: IMP mutant phenotype

Genes annotated directly (1):
- TSHR (thyroid stimulating hormone receptor): involved in, IMP PMID:11847099
